succinyl-CoA binding
Mus musculus, Gene Ontology annotations

Binding to succinyl-CoA, an omega-carboxyacyl-CoA having succinoyl as the S-acyl component.

Identifier: GO:0120226
Synonyms: succinyl-coenzyme A binding
Parent terms: is a acyl-CoA binding
Aspect: molecular function
Evidence codes: IDA direct assay

Genes annotated directly (1):
- Nme1 (NME/NM23 nucleoside diphosphate kinase 1): enables, IDA PMID:37672589
